PF382
Homo sapiens, Harmonizome dataset CCLE Cell Line Gene CNV Profiles

Set type: cell line
Association: gene-cell line associations by copy number variation of gene across cell lines
Measurement: copy number variation by microarray

High copy number (19):
DIS3L2, ALPG, FBXO40, ORM1, ECEL1P2, HACD3, TBC1D5, SIRPB1, ALPP, INTS6, CACNA1C, MIR4747, UHRF1, TP53TG3D, ARRDC5, PLIN3, PLA2G6, GSTT4, MAPK10

Low copy number (65):
CAD NOMO2 NLRP7 IFT43 CFC1 PRSS1 LOC100287010 PRSS2 KHDRBS3 TSPY4 TSPY3 MTRNR2L6 TAS2R43 PCDH11Y MIR4474 MIR491 STIL RAI14 RPRD1A PARD3 EDNRB PRH1-PRR4 HOMER2 GABRB3 MIR31HG
ARHGAP22 NLGN4X IFNA7 IFNA10 TARP GPC5 IFNA4 LEF1-AS1 RYR2 HACD4 IFNB1 IFNA21 IFNW1 LEF1 IFNA16 LYZL1 PTCHD3P1 DAAM1 LINC00837 MLLT3 MASTL LRRC37A6P ACBD5 WAC-AS1 BAMBI
ODAD2 RAB18 YME1L1 WAC MKX LARGE1 PTCHD3 FAM238B FAM238A IFNA17 GPR158-AS1 ANKRD26 MIR604 PDSS1 MIR938
